Organism: Homo sapiens
Source: ChEA3 tissue library, muscle
Content: genes co-expressed with the factor in samples of this tissue

Co-expressed genes (300):
BARHL2, SPDYC, RPS2, EXO1, ZIC5, CKMT1B, CDC7, RADX, MNX1, RP5-862P8.2, CRYGD, NKX2-8, CDC25A, CKMT1A, RFC5, HOXD13, FANCI, NMU, CDT1, HMX2, SFTA3, FOXB1, USP1, PRDM13, FANCD2,
DMBX1, FANCA, ASF1B, GLA, DTL, RNASEH2A, MAP7D2, NKX2-1, NCAPG2, NKX2-2, FOXC1, ZIC2, NKX2-4, BLM, RP6-24A23.6, RFC3, RPS4X, RNF138, CDC45, PMAIP1, DLX4, GFI1, IRS4, PDX1, AP000936.1,
RAD54L, RBM11, CSNK1E, CBY2, DHFR, PYGL, NUP205, NCAPD3, CDK2, CAMKV, PLAC1, ZWINT, MAD2L1, BORA, TP73, CDC6, MYBL2, MZT1, CDCA5, E2F6P4, ERCC6L, ALG6, E2F2, PRR14, GSTM3P1,
SLAIN1, RFC2, PCNA, H2BW1, HPRT1, HAUS6, RP11-819M15.2, SCML2, RUMY4, RAD51AP1, NEMP1, TICRR, MCM4, HMGN2, TIMELESS, FBXO5, SMIM45, MAGEB2, SMC1A, NUP62CL, RP11-746P2.3, RUMY2, HEY1, HDAC1, PRELID1P1,
NUSAP1, RRM2P3, DARS2, EME1, FOXRED2, ANKRD34B, NUP210, RDM1, SNRPB, PRC1, DDX12P, MIS18A, GLB1L2, DCLRE1A, LBR, RECQL4, RAB6D, AC007919.18, NCAPH, RPL7A, PKMYT1, LARGE2, NKRF, RPL36A, AGK,
RRP1B, MTFR2, CARMIL3, PRSS30P, SP9, MYT1, FANCG, PARP1, ZBTB33, KLRG2, EEF1G, MCM2, BEX5, MCM10, TROAP, CDK1, DSN1, FEN1, ERO1B, INTS14, RUMY1, CALCB, YWHAE, MAGEB18, C9orf40,
NEIL3, EN2, RPSA, RRM1, FOXM1, RP11-599J14.2, SCML1, DEPDC1, RPL4, HOXD10, COCH, HMX1, MCM7, SLC35B4, MAPK8IP2, ARF1, BEND4, UTF1, GLO1, SYNGR4, SRP9, HASPIN, DONSON, NUP133, CD19,
TMEM106C, GINS1, GPRIN1, FIGNL1, RHBDL3, CENPU, XRCC6, POLA2, UPF3B, CASP2, NUF2, LIG1, BRCA1, RNF40, CENPH, RFWD3, ISL2, AC091654.7, MCM3, PPP1R8, SLC27A2, TCF19, SLC25A35, HOXA5, ESPL1,
OTX1, BIRC5, SASS6, DUSP9, GEMIN4, IQGAP3, GPR180, RPL39, SMC4, TRAIP, GMNN, CCT4, HMGN1P35, CRYGFP, POU3F2, RBBP7, DIS3, NEK2, ZNF503, IFT56, RP11-423H2.1, CHTF18, HOXB6, ACAD11, AURKB,
DDX11, THOC3, HMGN1, RCCD1, P2RX2, GRK6, RFC4, GART, PTGES3, HNRNPA1, YARS1, RP11-22B23.1, ESX1, CDCA7, KIF4A, PAX9, CCSAP, NDC1, PRSS16, RAC3, YTHDF2, KIF11, GRID2IP, TUBG1, SOWAHA,
JPT2, UBE2C, SEPTIN3, HBQ1, PHGDH, CCNE2, ZIC3, CKS1BP3, NUP160, RRM2, RPL8, DCLRE1B, RBBP4, TOMM20, RCC2, BCOR, PRPS2, TCOF1, C1orf35, GLDC, RHEBL1, SSRP1, CDC25C, RPL7L1, RP11-889L3.4,
MOSPD1, CNOT6, TUBA1B, ARHGAP19, SF3B3, MAP7, INTS7, TAF5L, SHISA8, PABIR2, PRIM1, H2AZ1, CSE1L, SNX10, NCAPG, PRPS1, MCM6, ZWILCH, AD000091.3, UBE2T, CHEK1, TOP2A, CLPSL2, PLK4, RPA2

Transcription factor: FOXG1 (forkhead box G1)
